meiosis II cytokinesis
Drosophila melanogaster, Gene Ontology annotations

A cell cycle process that results in the division of the cytoplasm of a cell after meiosis II, resulting in the separation of the original cell into two daughter cells.

Identifier: GO:0007111
Synonyms: cytokinesis after meiosis II
Parent terms: is a meiotic cytokinesis; is a meiosis II cell cycle process
Aspect: biological process
Evidence codes: IMP mutant phenotype

Genes annotated directly (12):
- bond (james bond): involved in, IMP PMID:15004238
- brun (brunelleschi): involved in, IMP PMID:15004238
- Det (Deterin): involved in, IMP PMID:15004238
- dia (diaphanous): involved in, IMP PMID:15004238
- Exo84 (Exocyst 84): involved in, IMP PMID:15004238
- fwd (four wheel drive): involved in, IMP PMID:15004238
- fws (four way stop): involved in, IMP PMID:15004238
- ghi (ghiberti): involved in, IMP PMID:15004238
- pbl (pebble): involved in, IMP PMID:15004238
- sau (sauron): involved in, IMP PMID:15004238
- Sec8 (Secretory 8): involved in, IMP PMID:15004238
- vib (vibrator): involved in, IMP PMID:15004238
